Organism: Homo sapiens
Source: Probes & Drugs

Targets (8):
- CYP2C9 (cytochrome P450 family 2 subfamily C member 9): biochemical pActivity 4.95
- CYP2C19 (cytochrome P450 family 2 subfamily C member 19): biochemical pActivity 4.95
- GAA (alpha glucosidase): biochemical pActivity 4.3
- CYP3A4 (cytochrome P450 family 3 subfamily A member 4): biochemical pActivity 5.35
- MEN1 (menin 1): biochemical pActivity 5.8
- FTL (ferritin light chain): biochemical pActivity 4.5
- CYP1A2 (cytochrome P450 family 1 subfamily A member 2): biochemical pActivity 4.75
- KMT2A (lysine methyltransferase 2A): biochemical pActivity 5.8

Compound: PD228481
